GO term: alpha-tocopherol omega-hydroxylase activity
Species: Homo sapiens
Database: Gene Ontology annotations
Description: Catalysis of the reaction: (+)-alpha-tocopherol + O2 + reduced [NADPH--hemoprotein reductase] = 13-hydroxy-alpha-tocopherol + H+ + H2O + oxidized [NADPH--hemoprotein reductase].
Identifier: GO:0052871
Synonyms: alpha-tocopherol 13-hydroxylase activity
Parent terms: is a oxidoreductase activity, acting on paired donors, with incorporation or reduction of molecular oxygen, reduced flavin or flavoprotein as one donor, and incorporation of one atom of oxygen
Aspect: molecular function
Evidence codes: EXP inferred from experiment; IDA direct assay; IEA electronic annotation

Genes annotated directly (1):
- CYP4F2 (cytochrome P450 family 4 subfamily F member 2): enables, EXP PMID:11997390; IDA PMID:20861217; IEA
